GO term: extracellular exosome
Species: Xenopus tropicalis
Database: Gene Ontology annotations
Description: A vesicle that is released into the extracellular region by fusion of the limiting endosomal membrane of a multivesicular body with the plasma membrane. Extracellular exosomes, also simply called exosomes, have a diameter of about 40-100 nm.
Identifier: GO:0070062
Synonyms: exosome; extracellular vesicular exosome
Parent terms: is a extracellular vesicle
Aspect: cellular component
Evidence codes: IBA biological aspect of ancestor; IEA electronic annotation; ISS sequence or structural similarity

Genes annotated directly (3):
- nsun2 (NOP2/Sun RNA methyltransferase 2): located in, ISS
- cd9 (CD9 protein): located in, IEA
- abcb6 (ATP binding cassette subfamily B member 6 (LAN blood group)): located in, ISS

Genes annotated directly: is active in, IBA (4):
gprc5a, gprc5b, gprc5cl1, gprc5cl2
